Organism: Mus musculus
Source: Mouse Genome Informatics, Mammalian Phenotype annotations of single-gene genotypes

Genes whose perturbation gives this phenotype (4):
- Epas1 (endothelial PAS domain protein 1): Epas1<tm1Rus>/Epas1<tm1Rus> PMID:9808618
- Ldb3 (LIM domain binding 3): Ldb3<tm1Chen>/Ldb3<tm1Chen> PMID:11696561
- Shc1 (src homology 2 domain-containing transforming protein C1): Shc1<tm1Paw>/Shc1<tm1Paw> PMID:10809671
- Th (tyrosine hydroxylase): Th<tm1Srt>/Th<tm1Srt> PMID:10212311

Phenotype: heart vascular congestion
obstruction of the normal flux of blood within the blood vessel network of the heart
Identifier: MP:0010021
Synonyms: cardiac vascular congestion; congested vasculature of the heart; heart congestion
Parent terms: is a abnormal heart morphology; is a visceral vascular congestion
